GO term: positive regulation of release of cytochrome c from mitochondria
Species: Bos taurus
Database: Gene Ontology annotations
Description: Any process that increases the rate, frequency or extent of release of cytochrome c from mitochondria, the process in which cytochrome c is enabled to move from the mitochondrial intermembrane space into the cytosol, which is an early step in apoptosis and leads to caspase activation.
Identifier: GO:0090200
Parent terms: is a positive regulation of organelle organization; is a regulation of release of cytochrome c from mitochondria
Regulates: positively regulates release of cytochrome c from mitochondria
Aspect: biological process
Evidence codes: IBA biological aspect of ancestor; IEA electronic annotation; ISS sequence or structural similarity

Genes annotated directly (4):
- BAX (BCL2 associated X, apoptosis regulator): involved in, ISS
- BBC3 (BCL2 binding component 3): involved in, IEA; IBA
- FAM162A (family with sequence similarity 162 member A): involved in, ISS; IBA
- MLLT11 (MLLT11 transcription factor 7 cofactor): involved in, ISS; IBA; IEA

Genes annotated directly: involved in, IEA (8):
- BCL2L11 (BCL2 like 11)
- BID (BH3 interacting domain death agonist)
- GZMK (granzyme K)
- HRK (harakiri, BCL2 interacting protein)
- MMP9 (matrix metallopeptidase 9)
- PLAUR (plasminogen activator, urokinase receptor)
- PMAIP1 (phorbol-12-myristate-13-acetate-induced protein 1)
- PYCARD (PYD and CARD domain containing)
